Organism: Homo sapiens
Source: Harmonizome dataset NURSA Protein-Protein Interactions
Set type: interacting protein
Association: protein-protein associations by co-occurrence of proteins in complexes recovered using IP-MS
Measurement: protein complex by immuno-precipitation followed by mass spectrometry

Genes (5):
TRMU, NEB, PLEKHG3, OAS2, MYO18B

Gene set: LRCH2
leucine-rich repeats and calponin homology (CH) domain containing 2. This gene encodes a member of the leucine-rich repeat and calponin homology domain-containing protein family. These family members contain multiple N-terminal leucine-rich repeats, in addition to a C-terminal calponin homology domain, a type of domain that mediates interactions with actin filaments. These proteins are conserved across animal species, and studies of a similar Drosophila protein indicate a function as a cytoskeletal scaffolding protein. Alternative splicing of this gene results in multiple transcript variants. [provided by RefSeq, Sep 2011] (NCBI Entrez Gene Database, 57631)
Link: http://www.ncbi.nlm.nih.gov/gene/57631
